integrin alphax-beta2 complex
Homo sapiens, Harmonizome dataset COMPARTMENTS Text-mining Protein Localization Evidence Scores

An integrin complex that comprises one alphaX subunit and one beta2 subunit. (Gene Ontology, GO_0034689)

Set type: cellular component
Association: protein-cellular component associations from automated text-mining of biomedical literature
Measurement: association by text-mining

Genes (14):
- ITGAX (integrin subunit alpha X)
- GPX2 (glutathione peroxidase 2)
- GPR176 (G protein-coupled receptor 176)
- IL1R1 (interleukin 1 receptor type 1)
- IFNGR1 (interferon gamma receptor 1)
- CD58 (CD58 molecule)
- AIF1 (allograft inflammatory factor 1)
- ITGAL (integrin subunit alpha L)
- SELL (selectin L)
- CD5 (CD5 molecule)
- SPP1 (secreted phosphoprotein 1)
- KRAS (KRas proto-oncogene, GTPase)
- THY1 (Thy-1 cell surface antigen)
- ITGAM (integrin subunit alpha M)
